CSNK1G3 (casein kinase 1 gamma 3)
Homo sapiens, KEA3, STRING library

Content: functional partners from STRING

Associated proteins (787):
PPP2R5A, H4C1, SNHG32, BRSK2, CAMK1D, H2AZ1, PHKA2, PPP1CA, INTS6, ATP2A3, ABL2, PPP6C, AP2B1, PPP2R2B, EXOC5, RAB25, SERHL2, PI4KB, FZD5, GNB2, EIF5, PPM1G, ABCC6, H3-4, CUL1,
STK36, UHRF2, PHTF2, KRTAP10-10, AXIN1, TBC1D25, VWA1, LRRK2, ARPP19, DDX4, SLC2A13, AARSD1, NRAS, HGS, IHH, CCNY, TBC1D21, TUBA1B, VPS41, EXOC3L4, GABRQ, PAX6, CRB2, TPCN1, TMED7,
ARHGEF38, STK16, TUBB8B, PPP3CC, SIX2, MYOM1, SIX4, H3C2, PKN1, NCOA1, RRAS, LEKR1, H4C15, SLC2A8, PPM1B, SIX6, CERT1, CACNA1B, LTV1, PI4KA, MAP4K5, E2F2, NEK3, PSTK, EXOC4,
POLA1, TRIB3, PIKFYVE, RGS21, DYRK1A, BTRC, CDIPT, GRK3, LRP6, POLDIP3, TMX1, DAAM1, ATP6V1C1, PCM1, H3-3A, AP3B1, PTGES3L, TRAIP, CACNA1S, CTNNB1, ETHE1, PASK, PKDCC, FBN3, ZDHHC15,
KRAS, ANKRD6, HUWE1, SERPINB8, PATL1, EPHA6, CPA4, TUBA3E, SNX2, PPP1R12B, FBXW11, ZNF114, CAMK1, EXOC3, RGS2, STX17, FMNL3, RRAS2, FRMPD4, ASS1, CNOT6, RPS8, ASPM, CAAP1, MAPK6,
NAPB, TTK, TESK2, VANGL2, H3C14, PPP3CB, YWHAQ, SCN5A, ABCC3, ANO8, SLK, CHD1, SEC23A, NUP93, PPP5C, PPP4R1, RGS3, SMARCA2, RHEB, PLCB1, FOXO1, PCBP4, CCS, H4C4, DCLK1,
DYRK4, UBR1, GNB3, AGAP4, ABCC12, SMO, HMBOX1, PPP2R1B, CFAP410, TMEM214, KDM6A, ZNF703, EPHB6, SPDYA, GRB14, PPEF2, OGT, TEN1-CDK3, RAB3IP, RAB3IL1, RIPK4, SCN11A, TNFAIP2, ARNT2, MRPL43,
GSK3A, MYL1, ENTREP2, SEC24B, CACNA1A, FGFRL1, PIP4K2C, SVIL, NME3, SUCLA2, RNASEL, NOTCH2, FAM114A2, RGS16, ECT2L, PPP1R12A, KLHDC1, EPHB1, YWHAZ, MBNL3, CDKL5, PCBP2, TUBA1C, SPTLC1, CRISPLD1,
N4BP2, CALM1, CACNA1F, GNB1, PER2, ADCY2, PRKCQ, PIK3R4, NSF, IP6K2, TBC1D17, SIX1, RD3, CSNK1G2, AGAP6, TUBD1, ZZZ3, ASF1B, HLCS, CRY1, PCYT2, PRICKLE2, PPP2R1A, PPP6R2, BTBD1,
CNOT3, PISD, LMTK3, NOTCH1, NMD3, TP53, FZD1, EPHA5, SEMA5A, MYL6B, ZBTB26, ATP2C1, SEC24C, HMGN4, YWHAE, CAMK1G, AAK1, STX7, MAP3K7CL, MOB4, H3C15, HOXD9, E2F5, GPNMB, CALM2,
PDE9A, CDK14, STXBP2, RGS14, KIF5B, H4C7, ANGEL2, PTAFR, E2F6, PDIK1L, PCDHGB4, CRY2, ATP8B2, AP3M2, SLC25A22, NALCN, RGP1, VRK2, TRIM23, PRKAA2, CHKA, E2F4, PUM3, SPOP, POLR3A,
PPP5D1P, NFYA, NFYB, ZDHHC20, RGS6, RAB1A, ATP13A1, TUBAL3, UBA3, MBNL1, FMNL1, KLF3, TSR1, MTIF2, MAP3K13, NSMCE2, RAP2C, SNX3, AKIRIN1, MDFIC, YWHAG, GET1, PRIM1, PKN2, ZC3H10,
IPMK, TSPYL4, FBXO42, SIX3, MGLL, UBXN7, ADAP2, SET, SEC31A, VRK3, NAPA, SEC31B, CTBP2, TUBE1, MAP3K21, CATSPER2, POLR1A, STX16, POFUT1, CDK3, SAR1B, DCP2, RAB12, INF2, RABGGTB,
AP3D1, VPS33A, LONRF2, PPP3CA, ELP3, ECT2, SCN9A, CDK6, EPHA7, GSK3B, LATS1, VPS11, FZD3, SUMF1, TGFBRAP1, G2E3, TUBG1, ACAP2, TULP4, OXSM, MYL9, TBX21, TLE3, PATL2, H3C1,
RGS20, ATPSCKMT, PCYT1A, NRBP2, PIP4K2A, ATP13A2, TBK1, ARFGAP1, CBY1, PRKACA, TCF7L1, ZNF518B, SLMAP, ZDHHC2, USP7, H4C13, VANGL1, VPS33B, SP3, PNPO, NSUN6, AGAP14P, KLHDC2, AGAP2, SLC2A6,
ITPR2, CATSPER4, ABCC5, FAM114A1, CSMD1, DVL1, TUBA3D, CHKB, SYVN1, PPP1CB, ZDHHC17, CACNA1C, STXBP3, FBLN5, SEC24A, WDR64, SOS1, SCN3A, AGAP10P, ACVR1, PREB, SARDH, COPB1, SULT2B1, TUBA8,
RPS25, SCN1A, DHH, SPON2, SEPTIN8, ABCC8, PLEKHA7, ALKBH8, TLCD4, H3C7, PIP5KL1, KPTN, MON1B, TANC2, PRKCZ, FRMD8, TUBA4A, H4C8, CATSPER3, SHH, H3C12, PRP4K, KAT2B, MYL12B, TSPYL6,
YKT6, EPHA10, CLASP2, TNNC2, SNRPF, PPID, VPS18, PPP2CB, PPP3R1, VWCE, RNF11, MAP3K19, ABCC1, TSPYL2, ENTPD7, RAB11A, HRAS, TSSK4, MAPK10, MASTL, PPP2R5B, PPP2R5D, NOTCH3, GRIN2A, RYK,
CLK3, FAM3C, PNKP, AP3S1, EPHA4, ATP2B2, H4C9, TBL1X, MAPK3, ANO10, AP3B2, RIOK2, GNB5, ULK4, RGS4, CRB1, PIP5K1B, VPS16, AP1B1, RGS17, PRKCD, RELCH, E2F1, BMAL1, H3C10,
POLR2A, TUBB4B, PPP2R5C, H4C12, EXOC6B, RGS13, SLC2A10, AKIRIN2, ISG20, TUBB2B, FGD2, PPIG, LHCGR, CDC25C, AKAP13, PPIL2, CSNK1G1, CDK20, TUBA3C, UBR2, PSEN1, EPHB2, KIF11, EPHA8, GLIPR1,
DDX49, KLHDC10, FZD6, PPP2R5E, ERBIN, DVL3, EPS15, RGS7, H4C16, RGS5, PRKAA1, RGS1, ARL6IP5, ANKLE2, RAB11FIP3, TUBB2A, SLC8A2, H3-3B, FBXL22, INPP5F, ATP2B1, BTBD2, CLK4, PRICKLE1, TPCN2,
IP6K3, GAK, STX12, YTHDC2, CDK1, ARRDC3, RPS6, SEC24D, ELP1, RABEPK, RABL2A, EXOC3L2, DRICH1, AP2A2, PRKCE, CDC25A, SOD1, TBC1D15, KTI12, AGAP3, ARHGDIB, NOTCH2NLA, CSNK2A2, ACVR2A, H4C5,
RGS12, CSNK2A1, CSMD3, PER3, CDK8, H3C4, FRMD6, NKTR, JAG2, EXOC6, TUBB1, CACNA1D, LANCL1, SCN4A, TTC13, AP3M1, CEP57, MON1A, PIAS4, CHUK, DVL2, H3C13, PIK3C2A, ABCC9, AP4B1,
MIER1, ATP6AP2, MATR3, SLC2A12, BMX, H4C2, PPP4C, ALYREF, RAP1B, ABCC2, CDC5L, NLK, TANC1, GRID2IP, TUBB, YWHAB, DDX3X, PIP4K2B, PIP5K1A, CCBE1, CSN3, PCBP1, PLXNB3, TOP2B, YWHAH,
CDC7, NOP2, TUBA1A, AXIN2, IP6K1, CNOT6L, ATP9A, ATP2B4, GPD1L, CEP120, CALM3, NUCKS1, MAP3K7, CHEK2, EIF5B, RGS8, A1BG-AS1, GRK2, EIF4B, G3BP2, TPR, PPIL6, IGDCC3, DYRK1B, FIGN,
VRK1, MYL12A, JAG1, PSEN2, FOCAD, FMNL2, SFN, TUBB6, PPIL4, CTNNA2, EPHB3, H3C3, IGDCC4, ABCC4, SCN7A, RGS10, SACM1L, KMT5A, MAP4K3, CLK1, CWC27, H3-5, PTBP1, PER1, PPP1R12C,
H4C6, EPHA3, DBNDD2, SLC25A46, RGS11, CCNH, HOXA11, ZSCAN10, ARNT, HCFC1R1, H3C8, H4C3, ZBTB47, HGH1, PRICKLE3, RPS3, OR1J1, PPP6R1, GNB4, PIM3, PRKCH, EPHA2, DDX6, PLPP7, PPP1CC,
SKIC3, TIMELESS, PLCE1, STXBP1, CDK4, PCBP3, ZNF41, H3C6, CKAP5, TSPYL1, MED12, ATP9B, TBXA2R, YME1L1, SEC23B, BANF1, VPS39, NUP205, DDX23, AP2A1, PPEF1, DUSP22, ASF1A, ELP2, RABL2B,
CDC25B, CAMK4, STX5, CREB5, MXI1, NPAS2, SLC24A4, RGS19, CSNK2A3, PRKACG, MAPK1, TSSK6, ZNF879, AGAP5, AGAP1, TUBG2, GNA14, E2F3, SCYL2, COPS2, NCOA3, EXOC2, NCOA2, RASA1, SHC2,
PRKACB, ANKRD40, CLOCK, HFE, PIK3C3, H4C14, CENPA, TTC12, TSNARE1, EXOC3L1, RGS18, RAP1A, GLI2, ABLIM3, GPD1, PCDH19, PPP2CA, RGS9, HSF5, ZDHHC6, RAB11B, TUBB8, ANHX, H3C11, SCN2A,
CACNA1E, SIX5, PIP5K1C, EPHA1, MBNL2, CELF2, H4C11, ZNF652, EPHB4, LPP, BMAL2, UBE3B, BANF2, BMP2K, RANBP2, SOD3, H3-7, FRAT1, UACA, KLHDC9, PCYT1B, SCN8A, CNTRL, TSPYL5, ZDHHC13,
TUBB4A, PPP4R4, A4GALT, CDH13, PARVA, SETSIP, PLCD3, PPP6R3, WSCD2, DENND11, ARID4A, SCN10A
